p63
Homo sapiens, Harmonizome dataset GeneRIF Biological Term Annotations

Set type: biological term
Association: gene-biological term associations from literature-supported statements describing functions of genes
Measurement: association by literature curation

Genes (121):
ADA, AIRE, AKT1, ATF2, ATM, BNC1, BTRC, CD34, CD44, CDH1, CDH3, CDKN2A, CEACAM5, CEBPA, CEBPD, CHGA, CHRNA5, CHUK, CKAP4, CKS2, CNN1, CRYAB, CTNNB1, DLX3, DLX5,
DLX6, EGF, EGFR, ERG, FASN, GATA3, GNL3, GPX2, GRB7, HAGH, HRAS, ID2, IGFBP3, IRF6, ITCH, KLF4, KRT14, KRT18, KRT19, KRT5, KRT7, KRT72, KRT8, LGALS3, MCM7,
MDM2, MDM4, MFGE8, MIR1246, MIR125A, MIR17, MIR203A, MIR21, MIR302A, MIR31, MIR34A, MKI67, MLH1, MUC1, MYC, NAPSA, NCAM1, NEWENTRY, NKX2-1, NOTCH1, NQO1, PAX8, PCBP1, PDPN, PDS5A,
PIK3CG, PLAT, POU2F3, POU5F1, PPARA, PRKDC, PTEN, PTK2, RBL2, RBM24, RBM38, RCHY1, RNF2, S100A2, S100P, SAMHD1, SATB2, SEM1, SERPINB5, SERPINF1, SHH, SLC2A1, SLC45A3, SNAI1, SNAI2,
SOX2, SSRP1, STAT3, SYP, TACSTD2, TGFB1, TP53, TP63, TP73, TRAF4, UBE4B, UPK3A, VDR, VIM, WT1, WWP1, XIAP, YAP1, YPEL3, ZEB1, ZNF750
